# 2-hydroxyacyl-CoA lyase activity

Organism: Macaca mulatta
Source: Gene Ontology annotations
Aspect: molecular function
Evidence codes: IEA electronic annotation

Catalysis of the reaction: a 2-hydroxy fatty acyl-CoA = a fatty aldehyde + formyl-CoA. The reaction acts on 2-hydroxy-3-methyl-branched fatty acyl-CoA and 2-hydroxy-long-chain fatty acyl-CoA.

Genes annotated directly (1):
- HACL1 (2-hydroxyacyl-CoA lyase 1): enables, IEA

Identifier: GO:0106359
Parent terms: is a aldehyde-lyase activity
